Organism: Caenorhabditis elegans
Source: WormEnrichr library PPI Hubs BioGRID 2018
Set type: interaction partners of the named gene

Genes (15):
apc-2, asna-1, CC8.1, ctn-1, dkc-1, F14B6.3, ify-1, mmcm-1, nhr-111, R06F6.8, rpl-5, tatn-1, tomm-70, vbh-1, ZK632.2

Set: Y71G12B.27
